# E(spl)m7-HLH (Enhancer of split m7, helix-loop-helix)

Organism: Drosophila melanogaster
Source: GTRD 18.06
Method: at least one ChIP-seq meta-cluster of the factor in the promoter, -1000 to +100 bp from the transcription start site

Bound genes (92):
- Hpf1 (Histone PARylation factor 1)
- bgcn (benign gonial cell neoplasm)
- PNPase (Polynucleotide phosphorylase)
- Lmpt (Limpet)
- CG12643 (uncharacterized protein)
- moody (moody)
- CG4829 (uncharacterized protein)
- CG8079 (uncharacterized protein)
- CG10479 (uncharacterized protein)
- Gprk2 (G protein-coupled receptor kinase 2)
- eEF1gamma (eukaryotic translation elongation factor 1 gamma)
- CG14100 (uncharacterized protein)
- Ptpmeg2 (Protein tyrosine phosphatase Meg2)
- Tcs5 (Threonyl-carbamoyl synthesis 5)
- CG9147 (uncharacterized protein)
- CG12194 (uncharacterized protein)
- tank (tank)
- Stt3A (Catalytic subunit 3A of the oligosaccharyltransferase complex)
- CG5541 (uncharacterized protein)
- CG14968 (uncharacterized protein)
- Rtnl1 (Reticulon-like1)
- CG34126 (uncharacterized protein)
- jp (junctophilin)
- eIF2Bbeta (eukaryotic translation initiation factor 2B subunit beta)
- CG2993 (uncharacterized protein)
- RpS10b (Ribosomal protein S10b)
- aralar1 (aralar1)
- sgll (sugarlethal)
- Alg3 (ALG3, alpha-1,3- mannosyltransferase)
- dnc (dunce)
- magu (magu)
- Fbw5 (F-box and WD repeat domain containing 5)
- CHMP2B (Charged multivesicular body protein 2b)
- CG3104 (uncharacterized protein)
- ph-p (polyhomeotic proximal)
- Ent2 (Equilibrative nucleoside transporter 2)
- Setd3 (SET domain containing 3)
- Pex11ab (Peroxin 11a/b)
- HPS1 (Hermansky-Pudlak Syndrome 1)
- CG13921 (uncharacterized protein)
- Fbxl4 (F box and leucine-rich-repeat gene 4)
- mRpL23 (mitochondrial ribosomal protein L23)
- RpS21 (Ribosomal protein S21)
- lncRNA:CR44966 (long non-coding RNA:CR44966)
- asRNA:CR45928 (antisense RNA:CR45928)
- CG14965 (uncharacterized protein)
- RpL22 (Ribosomal protein L22)
- RpS28b (Ribosomal protein S28b)
- Chro (Chromator)
- Atf3 (Activating transcription factor 3)
- Spn (Spinophilin)
- PAPLA1 (Phosphatidic Acid Phospholipase A1)
- Mal-A5 (Maltase A5)
- CG8419 (uncharacterized protein)
- CG9004 (uncharacterized protein)
- Syx4 (Syntaxin 4)
- CG13501 (uncharacterized protein)
- Ssl1 (Suppressor of stem-loop mutation)
- Fhos (Formin homology 2 domain containing)
- mRpL41 (mitochondrial ribosomal protein L41)
- SLC5A11 (Sodium/solute co-transporter-like 5A11)
- asRNA:CR44512 (antisense RNA:CR44512)
- l(1)G0320 (lethal (1) G0320)
- Gs2 (Glutamine synthetase 2)
- Trmt6 (tRNA methyltransferase 6 non-catalytic subunit)
- eIF6 (eukaryotic translation initiation factor 6)
- Fkbp14 (FK506-binding protein 14)
- mir-9378 (mir-9378 stem loop)
- Rbsn-5 (Rabenosyn-5)
- bves (bves)
- lncRNA:CR31840 (long non-coding RNA:CR31840)
- Ugalt (UDP-galactose transporter)
- Hsp83 (Heat shock protein 83)
- lncRNA:CR44619 (long non-coding RNA:CR44619)
- lncRNA:CR42794 (long non-coding RNA:CR42794)
- CG1635 (uncharacterized protein)
- Obp99b (Odorant-binding protein 99b)
- CG8892 (uncharacterized protein)
- lncRNA:CR31044 (long non-coding RNA::CR31044)
- Tob (Transducer of ERBB2)
- Dus2 (Dihydrouridine synthase 2)
- Reps (RALBP1 associated Eps domain containing)
- CG8320 (uncharacterized protein)
- l(2)gd1 (lethal (2) giant discs 1)
- sp3 (spermathreecae)
- px (plexus)
- yps (ypsilon schachtel)
- Mad (Mothers against dpp)
- nebu (nebulosa)
- CG4586 (uncharacterized protein)
- Reph (Regulator of eph expression)
- Ciao1 (Ciao1)
